# abnormal tooth hard tissue morphology

Organism: Mus musculus
Source: Mouse Genome Informatics, Mammalian Phenotype annotations of single-gene genotypes

any structural anomaly of the hard portion of the tooth surrounding the pulp, including the dentin, enamel and the cementum on the root

Genes whose perturbation gives this phenotype (5):
- Ank (progressive ankylosis): Ank<ank>/Ank<ank> PMID:16869722; Ank<tm1.1Kng>/Ank<tm1.1Kng> PMID:16869722
- Fam20c (FAM20C, golgi associated secretory pathway kinase): Fam20c<tm1Lex>/Fam20c<tm1Lex> PMID:22732358
- Nos2 (nitric oxide synthase 2, inducible): Nos2<tm1Mrl>/Nos2<tm1Mrl> PMID:15777672
- Postn (periostin, osteoblast specific factor): Postn<tm1Kudo>/Postn<tm1Kudo> PMID:16497272; Postn<tm1Sjc>/Postn<tm1Sjc> PMID:16314533
- Sp6 (trans-acting transcription factor 6): Sp6<tm1.1Ibmm>/Sp6<tm1.1Ibmm> PMID:18297738

Further genes annotated to more specific terms (59):
- Ptch1 (patched 1)
- Eda (ectodysplasin-A)
- Ambn (ameloblastin)
- Tnn (tenascin N)
- Wnt10a (WNT family member 10A)
- Col1a1 (collagen, type I, alpha 1)
- Ibsp (integrin binding sialoprotein)
- Bcl11b (B cell leukemia/lymphoma 11B)
- Tgfb1 (transforming growth factor, beta 1)
- Pax9 (paired box 9)
- Smpd3 (sphingomyelin phosphodiesterase 3, neutral)
- Lrp4 (low density lipoprotein receptor-related protein 4)
- Slc10a7 (solute carrier family 10 (sodium/bile acid cotransporter family), member 7)
- Ltbp3 (latent transforming growth factor beta binding protein 3)
- Dmp1 (dentin matrix protein 1)
- Acp4 (acid phosphatase 4)
- Adgrf2 (adhesion G protein-coupled receptor F2)
- Nfic (nuclear factor I/C)
- Mast4 (microtubule associated serine/threonine kinase family member 4)
- Nectin1 (nectin cell adhesion molecule 1)
- Gja1 (gap junction protein, alpha 1)
- Itga11 (integrin alpha 11)
- Amelx (amelogenin, X-linked)
- Klk4 (kallikrein related-peptidase 4 (prostase, enamel matrix, prostate))
- Sp3 (trans-acting transcription factor 3)
- Lama3 (laminin, alpha 3)
- Rogdi (rogdi homolog)
- Dlx5 (distal-less homeobox 5)
- Pitx2 (paired-like homeodomain transcription factor 2)
- Fgf10 (fibroblast growth factor 10)
- Grem2 (gremlin 2, DAN family BMP antagonist)
- Amtn (amelotin)
- Mmp20 (matrix metallopeptidase 20 (enamelysin))
- Enam (enamelin)
- Alpl (alkaline phosphatase, liver/bone/kidney)
- Irx1 (Iroquois homeobox 1)
- Vwde (von Willebrand factor D and EGF domains)
- Notum (notum palmitoleoyl-protein carboxylesterase)
- Wdr72 (WD repeat domain 72)
- Cnnm4 (cyclin M4)
- Relt (RELT tumor necrosis factor receptor)
- Dspp (dentin sialophosphoprotein)
- Fam20a (FAM20A, golgi associated secretory pathway pseudokinase)
- Nfe2l2 (nuclear factor, erythroid derived 2, like 2)
- Csf1 (colony stimulating factor 1 (macrophage))
- Msx2 (msh homeobox 2)
- Runx2 (runt related transcription factor 2)
- Br (brachyrrhine)
- Edaradd (EDAR associated via death domain)
- Agpat2 (1-acylglycerol-3-phosphate O-acyltransferase 2)
- Ostm1 (osteopetrosis associated transmembrane protein 1)
- Odaph (odontogenesis associated phosphoprotein)
- Slc24a4 (solute carrier family 24 (sodium/potassium/calcium exchanger), member 4)
- Lamc2 (laminin, gamma 2)
- Tcirg1 (T cell, immune regulator 1, ATPase, H+ transporting, lysosomal V0 protein A3)
- 4930453N24Rik (RIKEN cDNA 4930453N24 gene)
- Cpne7 (copine VII)
- Ssu2 (ssu-2 homolog)
- Ano5 (anoctamin 5)

Identifier: MP:0003930
Synonyms: abnormal odontoid tissue morphology
Parent terms: is a abnormal tooth morphology
Child terms with annotated genes: abnormal enamel morphology (45); abnormal tooth mineralization (26); abnormal dentin morphology (27); abnormal cementum morphology (6); abnormal tooth wear (11)
